Experiment (factor, PMID, method, cell type, species): SALL4 18804426ESC CHIPCHIP MESC MOUSE
Species: Mus musculus (genes given as human orthologs)
Database: ChEA3, literature ChIP-seq library
Content: genes bound by the factor in one published ChIP-seq study

Putative targets (867):
NSMAF, PHC1, HMGB3, MAP4K4, BMPER, NPTX2, RNF126, TRIM28, C1GALT1, PPP1R15B, SPRY1, FOXN2, INA, GRIK5, DRAM2, LPGAT1, SPRED1, PPP2R2D, AP3S1, HTRA1, PDCD7, SSR1, SLC6A6, F2RL1, BPIFC,
H3C11, ADIPOR2, RFNG, NKX1-2, AGK, LPAR4, CDH6, GJC1, USP44, SCAF11, ATP10D, EVX2, KLK13, SLC23A2, PARD6B, PLPP3, SLC16A6, MCL1, SPIC, ANLN, LY6E, LPCAT4, CUTC, GNB5, TXNDC5,
CD180, B4GALT5, UBE3C, PRSS30P, GJB3, ELAVL2, NDUFA13, CLRN1, MAP2K4, ZSWIM5, KDM2B, IGFBP3, FBLIM1, CALU, CREBL2, TLNRD1, RDX, ZFP36L1, TCL1A, CMAS, TCF3, VDAC1, KCTD12, HMGN5, ANGPT1,
GORASP2, FRMD4B, SEC62, TMEM117, IGDCC3, PURA, NBR1, SATB1, RNF125, ANK2, TDRD3, LEFTY1, BRCA1, DYRK3, FOXD2, NUDT3, NKX2-1, POLR1F, POU2F1, FGF13, CASQ2, RAP1GDS1, USP29, KCNC1, SLC66A2,
RLIM, MORC1, A2M, STK35, PPIP5K1, CDC42SE1, PTBP1, RPL23, ZCRB1, JADE2, PRKCB, CUL1, ZBTB38, FBXW4, BACH2, PRKCQ, DGKB, SLC6A7, ANKRD6, BTBD3, IL6ST, MYBL2, S100A10, CNNM3, IFITM3,
HS6ST1, FIGNL1, USP9X, FN1, TRIM36, GCLM, GCNT2, ACVR2A, ELK1, SMS, ARSA, COX4I1, FADS2, NFATC3, BRD1, SLC25A36, ATCAY, LAP3, DDAH1, ARMCX1, DUSP4, COPG1, MSH4, SLC20A1, RALGPS2,
CBFB, RAB38, DAG1, EZH2, LPAR6, CSDE1, G6PC2, NOCT, FUBP1, GDF3, FBXO15, ATP13A2, E2F1, NPTXR, PLA2G10, RBBP7, CDKN2A, PDIK1L, SRC, TCEA1, FUNDC1, TRIM39, WSB2, ROR1, SETD5,
PARP12, SCGB3A1, PPA2, GJA1, RPL3, NUFIP2, TRIM25, RERG, VAT1, PDSS1, FOXC1, GPR150, PDPN, CACNB4, MAFA, FGFBP1, RFXAP, WHAMM, ZBTB14, UBE2O, UTF1, CST3, CCDC38, STK38L, SLC27A2,
SLC2A13, ARID3A, PAWR, RPL28, SEC24B, MBTPS2, ZSWIM3, MSH6, PDLIM5, CCN2, CPEB2, CACNA2D1, GALNT11, ELK4, ASPSCR1, NOTCH2, PAX6, DONSON, NR0B1, HTATSF1, CRTAP, RET, IL17RA, SLC7A3, ZFP36L2,
STMN1, PLLP, SNRNP70, SNURF, PLIN3, NEO1, DMRTA2, DMTN, SORBS1, ACOT7, KCNQ2, GPC4, PSIP1, PKD2, ARNT, UCK2, LIN28B, BASP1, MIA2, UBL3, SACS, DDX51, BUD31, MCAM, TBX4,
DNMT3B, CLOCK, ELOVL6, ZFP42, MTFR1, SIK2, TSPAN9, COL4A1, ADH7, PTPRA, TLE1, NELL2, SLC44A1, LYSMD3, SETX, IGF2BP3, LATS2, UHRF1, LY75, JARID2, GOT1L1, PGGHG, FZD10, PIPOX, RSPO1,
FASN, FLCN, TATDN2, CHRNA4, ISLR2, DPPA4, SMARCA2, ZFAND1, TMPRSS11D, HEY1, GABRB3, ZC3H7A, TNS2, SRXN1, YLPM1, SCCPDH, COLGALT2, MYCN, KAT7, ENO1, RPS8, RASIP1, SPRY2, SLC31A2, TOPORS,
PDE3B, BCAR1, IGFBP2, PPP1R9A, DEDD, PLEKHB1, SP9, MREG, FGD4, GPR19, MOAP1, SMYD1, DKK1, PDGFA, UBC, NID2, PCNX1, RHOB, FBXL3, FBXL14, LMO4, LMX1B, DUSP6, KCNB1, WNT4,
SFTPD, WWC2, EIF5, SSBP3, LDHB, FCHSD2, ERAS, RNASEH2B, TUBB2B, NUDT19, SEZ6, RHEB, SEC14L1, ATP2A2, YWHAG, UBA3, PPM1L, FSCN1, PDK1, GALNT1, PTGES3, ASTN1, SERBP1, PKM, SAPCD1,
AMOTL2, CPD, CDK5R1, ETV5, CD38, TMEM65, USP13, CCN1, EIF4A2, PRPS1, CXXC5, LRRN2, MBD6, FGF1, TRIM8, CBLN1, RIF1, SNX11, SMAD7, GTF2I, PPP3CB, NQO2, RAP1B, CFP, HMGCR,
UNC5B, CXXC4, SIRPA, WRNIP1, CCN4, EMB, NFE2L2, ZBTB33, AEBP2, FYRD1, GNA13, UPP1, CXCR4, THAP2, COBL, SFRP1, ECT2, HMG20A, SOCS2, UBE2J1, PHTF2, IRX2, POU4F1, HOXC12, CALCA,
HDAC9, STMN2, DPM1, PLA2G7, PWWP2B, PORCN, DHX32, KIFC3, UBE3A, LRRC2, SLCO4C1, CLTC, EPHX2, KIT, LY6G6D, TNPO1, UBE2F, HCK, SEMA6A, ASNS, CREB3L1, SALL1, UBE2K, PARP14, CACNB2,
SCGN, FRS2, HIVEP3, GAD2, SULF2, DSE, GSTA4, PDLIM1, NRXN2, NEUROD1, MME, TBC1D9, GNL3L, RTN3, TBL1XR1, MT2A, PMPCB, HOMER2, ASXL1, HS2ST1, SALL3, NAB2, LNPEP, JAM2, PDZRN3,
CIDEA, ENPP2, BMP4, RANBP9, RSPO4, NKX6-2, KIF13A, MTF2, GSX1, TMEM64, ITGB1, SINHCAF, SAMM50, FOXE3, YAF2, RBPJ, NFIB, PLCG1, CCNE2, IRGM, TIMP4, HS6ST2, FGFR1OP2, SLC44A3, MACO1,
ID2, VWA2, SLC12A6, HNRNPD, B3GNT7, DPYS, SLC6A15, TCEA3, RBM14, CCKAR, SLC7A7, LRPAP1, ITPK1, CNN3, DDX3X, DEFB1, HOXB13, CDH1, TANC1, HOXA13, MGAT4C, DDX20, RNF38, TRH, IRAG2,
AK3, SFXN1, MRPL45, C14orf39, ADGRA2, SULF1, UBB, KDELR2, TCF15, SLCO5A1, KLF15, LEMD2, NPEPPS, ARPP21, YRDC, EIF1, JUNB, LYPLA1, PKN2, CDC42BPB, HTR7, SLC38A2, DLL1, UBE2E3, BRWD1,
GEMIN7, KLHL15, SESN2, ZFAND5, SNX13, CHD9, ERBIN, DPPA3, UHRF2, REEP1, NECTIN1, DPPA5, STRAP, SHISA2, RCN1, CMKLR2, RPL7, WASL, LDB1, LAMA1, SLC19A3, TLN1, ANP32A, SASH1, LEFTY2,
RAX, SLC5A11, DNAJA2, SPP1, DOCK8, BIRC3, HNRNPL, CORO1C, NXPH3, REV1, TSPAN15, RFX4, CADM1, TOP2B, ARHGEF18, PCYT1B, FEM1B, CDC42EP5, EIF2AK3, ZFP64, FRAT2, VEGFC, CYSLTR1, KCNA3, RAD17,
VEGFB, MARK1, MC5R, ARHGEF4, GOLPH3, HIVEP2, KCNMB2, ANK3, SKAP2, ATXN2, EDN1, GRM4, MOBP, IFNGR2, SH2B3, PCBP4, HLTF, PDE8A, BAZ2B, RGMA, KLF9, RGS16, SPRED2, SALL4, ATPAF2,
UBE2H, MAX, ZMYND8, GPRC5A, MAP6D1, CALY, EIF5A2, BNIP3L, POM121, ANKRD10, PKN1, MECR, KLF5, HMOX1, L3MBTL2, CORT, DENND2C, GLRA2, SLC39A14, FOXD3, GRIN2D, CRMP1, CDC42EP1, STK38, MORF4L1,
MOV10, SH3BP4, VPS26C, FOXE1, PNPLA3, LRRTM3, RIGI, KLF16, LIPH, SRSF6, SLC12A7, RAPGEF1, PDE4A, CASP3, BDNF, TESC, HLF, VIT, SH3KBP1, KCNA7, ARID5B, TRIM44, BHLHE40, COMMD3, DMTF1,
RAN, PTCH1, ETV4, MAPK6, KIF18A, ST8SIA1, ACYP1, IHH, LACTB2, PEF1, ABHD5, THBS2, MOG, AGTRAP, TCERG1L, RCOR1, BMF, BRD4, PGAP6, AGFG1, IER5L, TBXAS1, EPHB4, IGDCC4, RHOBTB3,
FGF4, OVOL2, SLC5A1, EPHA4, RHOF, PDGFC, PRKG1, SOX4, HADH, HNRNPAB, RYBP, PARD3, BTN2A2, OLFM1, CITED2, GBX2, EXT1, MYRIP, TOB1, PML, CAMK2B, CD200R1, MEX3C, ERO1B, NUDT4,
CEBPB, SPIRE2, PARVB, PM20D2, ANXA11, PLEKHG5, ACP6, STAT4, NOLC1, EYA1, SOX11, NRIP1, YTHDF2, PRKCI, POLR3E, BCAR3, HSD17B11, JAKMIP1, GRSF1, DIDO1, YEATS2, CCT7, ZC3HAV1, TBC1D13, STAG1,
ADRM1, KLF2, KIF2A, CDH13, SOX12, BMP2K, PTP4A1, UBE2D1, CBX7, RABGEF1, ZFHX3, MRPS17, CD24, CEP135, GSE1, POU2F3, MLLT6, HK2, HEXB, PDE1A, ENDOD1, H3C10, NODAL, HSD17B14, PLCG2,
LRRC42, NRSN1, PRMT8, ADRB3, TNFAIP8, CLDN4, EIF4ENIF1, SP3, CFAP100, FGF9, MTSS1, PNRC2, ENDOG, DDIT4L, AKAP12, OGT, TPD52, CMPK1, EPB41L1, RGS10, PCM1, PRR13, RTN1, PHLDB1, CTDP1,
SH2D4B, SMARCD1, HHIP, BCAT2, MYF5, DTNB, OTUD7B, HOXD9, TDH, MYBL1, ZEB2, SATB2, NDC1, RAI14, RAB4A, RELB, PTCH2, RBPMS, ABT1, KCNH2, REV3L, TMEM35A, NQO1, LAMC1, GLUD1,
WEE1, POU5F1, MXI1, WDR5, PCBD2, EPC1, CCDC102A, FFAR4, TMEM37, LPP, ZCCHC14, PRDM1, DHRS3, SYPL2, N4BP2, SYNCRIP, GNPNAT1, FGFR2, ITSN2, PTPN12, EIF3B, SALL2, SOX2, TBC1D12, MAPK8,
MOB4, HACE1, TAGLN3, SESN3, ZWINT, SCHIP1, PTGR3, GRIA3, HES3, SHE, GRHL3, CCDC3, SRPK1, RHOU, MAP4K5, ZFP57, YWHAQ, WHRN, ATXN2L, BCAT1, RPS19, TIMD4, ACBD3, MSX1, SYNJ2,
NFKBIA, CNNM1, AHCTF1, HES1, KHDRBS1, ENPP3, XRN2, DEK, SLC12A8, AXIN2, WIPI2, SDC4, FOXD1, MNAT1, PRSS12, SPSB2, VIM
